Gene set: regulation of double-strand break repair via homologous recombination
Species: Homo sapiens
Database: Harmonizome dataset GO Biological Process Annotations
Description: Any process that modulates the frequency, rate or extent of the error-free repair of a double-strand break in DNA in which the broken DNA molecule is repaired using homologous sequences. (Gene Ontology, GO_0010569)
Link: http://amigo.geneontology.org/amigo/term/GO:0010569
Set type: biological process
Association: gene-biological process associations from curated gene annotations
Measurement: association by literature curation

Genes (15):
TERF2IP, CHEK1, RTEL1, TEX15, RAD51, FIGN, PPP4C, SPIDR, PPP4R2, SIRT6, RAD51AP1, RPA2, POLQ, PARPBP, FIGNL1
